# abnormal PML bodies

Organism: Mus musculus
Source: Mouse Genome Informatics, Mammalian Phenotype annotations of single-gene genotypes

alteration in structure, number or location of the subnuclear structures associated with functions including transcription, DNA repair, viral defense, stress, cell cycle regulation, proteolysis and apoptosis

Genes whose perturbation gives this phenotype (2):
- Sumo1 (small ubiquitin-like modifier 1): Sumo1<Gt(XA024)Byg>/Sumo1<Gt(XA024)Byg> PMID:19033381
- Pml (promyelocytic leukemia): Pml<tm1.1Ews>/Pml<tm1.1Ews> PMID:29191918

Identifier: MP:0008886
Synonyms: abnormal Kr bodies; abnormal ND10 morphology; abnormal nuclear dot morphology; abnormal PML NBs; abnormal Promyelocytic leukaemia nuclear body; abnormal SP-100 bodies
Parent terms: is a abnormal cell nucleus morphology
